PD083336
Homo sapiens, Probes & Drugs

Targets (5):
- MET (MET proto-oncogene, receptor tyrosine kinase): biochemical pActivity 5.13
- AURKB (aurora kinase B): biochemical pActivity 6.41
- KDR (kinase insert domain receptor): biochemical pActivity 8.89
- TEK (TEK receptor tyrosine kinase): biochemical pActivity 5.28
- AURKA (aurora kinase A): biochemical pActivity 5.17
